# thalidomide

Organism: Homo sapiens
Source: DrugCentral

Targets (4):
- CRBN (cereblon): modulator; mechanism of action; pEC50 6.393; cytosolic other
- PTGS1 (prostaglandin-endoperoxide synthase 1): pIC50 6.432; enzyme
- PTGS2 (prostaglandin-endoperoxide synthase 2): pIC50 6.301; enzyme
- TNF (tumor necrosis factor): pIC50 8; cytokine
